Phenotype: Alacrima
Species: Homo sapiens
Database: Human Phenotype Ontology gene annotations
Description: The complete absence of aqueous tear production. Typically, this is clinically measured by a Schirmer I test result of 0 millimeters of wetting on the filter paper strip after 5 minutes.
Identifier: HP:0000522
Synonyms: 0 mm wetting on Schirmer I test; Absence of tears in the eyes; Absent lacrimal fluids; Absent lacrimation on Schirmer I test; Absent tear flow on Schirmer I test; Absent tear secretion
Parent terms: is a Decreased lacrimation

Genes with this phenotype in their diseases (19):
- FGF10 (fibroblast growth factor 10): lacrimoauriculodentodigital syndrome 3 (OMIM:620193, 4/4)
- SLC12A2 (solute carrier family 12 member 2): Kilquist syndrome (OMIM:619080, 2/2)
- GMPPA (GDP-mannose pyrophosphorylase A): alacrima, achalasia, and impaired intellectual development syndrome (OMIM:615510, 15/15); Triple A syndrome (ORPHA:869, very frequent)
- NDC1 (NDC1 transmembrane nucleoporin): neurodevelopmental disorder with achalasia, polyneuropathy, and alacrima (OMIM:621328, 3/3)
- DST (dystonin): hereditary sensory and autonomic neuropathy type 6 (OMIM:614653, 1/3)
- PAX1 (paired box 1): otofaciocervical syndrome 2 (OMIM:615560, 4/4)
- FGFR3 (fibroblast growth factor receptor 3): lacrimoauriculodentodigital syndrome 2 (OMIM:620192, 3/3)
- SOX10 (SRY-box transcription factor 10): PCWH syndrome (OMIM:609136, 2/2)
- TRAPPC11 (trafficking protein particle complex subunit 11): autosomal recessive limb-girdle muscular dystrophy type R18 (OMIM:615356, occasional); Triple A syndrome (ORPHA:869, very frequent)
- MADD (MAP kinase activating death domain): deeah syndrome (OMIM:619004, 5/13); neurodevelopmental disorder with dysmorphic facies, impaired speech, and hypotonia (OMIM:619005, 1/8)
- AAAS (aladin WD repeat nucleoporin): Triple A syndrome (ORPHA:869, very frequent); triple-A syndrome (OMIM:231550, 27/27)
- MRAP (melanocortin 2 receptor accessory protein): glucocorticoid deficiency 2 (OMIM:607398, 1/2)
- SETBP1 (SET binding protein 1): Schinzel-Giedion syndrome (ORPHA:798, occasional)
- ELP1 (elongator acetyltransferase complex subunit 1): Riley-Day syndrome (OMIM:223900); Familial dysautonomia (ORPHA:1764, very frequent)
- PIGQ (phosphatidylinositol glycan anchor biosynthesis class Q): developmental and epileptic encephalopathy, 77 (OMIM:618548, 1/1)
- NGLY1 (N-glycanase 1): congenital disorder of deglycosylation 1 (OMIM:615273, 12/15); Alacrimia-choreoathetosis-liver dysfunction syndrome (ORPHA:404454, frequent)
- CLDN10 (claudin 10): HELIX syndrome (OMIM:617671, 13/13)
- TP63 (tumor protein p63): ankyloblepharon-ectodermal defects-cleft lip/palate syndrome (OMIM:106260, 3/3)
- FGFR2 (fibroblast growth factor receptor 2): LADD syndrome 1 (OMIM:149730, 3/4)
